Relations of Homo sapiens CNTN4 in curated interaction databases, through Pathway Commons

CNTN4 interacts with AHCY (IntAct) [PMID 28877994]; APLP1 (IntAct) [PMID 18272596]; APP (IntAct) [PMID 18272596]; BAG3 (BioGRID) [PMID 23824909]; BARD1 (BioGRID) [PMID 22990118]; BRCA1 (BioGRID) [PMID 22990118]; BTG3 (IntAct) [PMID 35914814]; COPS5 (IntAct/BioGRID) [PMID 21145461]; CTTN (IntAct) [PMID 28877994]; NAPA (IntAct) [PMID 28877994]; NAPG (IntAct) [PMID 28877994]; PHGDH (IntAct) [PMID 28877994]; PLEKHA7 (IntAct) [PMID 28877994]; RPN1 (IntAct) [PMID 28877994]; RPRD1B (IntAct) [PMID 28877994]; RPSA (IntAct) [PMID 28877994]; RRBP1 (IntAct) [PMID 28877994]; RSPRY1 (IntAct) [PMID 28877994]; SAFB (IntAct) [PMID 28877994]; SDC4 (IntAct) [PMID 28877994]; SEC13 (IntAct) [PMID 28877994]; SEC23A (IntAct) [PMID 28877994]; SEC23B (IntAct) [PMID 28877994]; SEC24C (IntAct) [PMID 28877994]; SEH1L (IntAct) [PMID 28877994].
CNTN4 interacts with SEMA7A (IntAct) [PMID 28877994]; SEPHS1 (IntAct) [PMID 28877994]; SEPTIN2 (IntAct) [PMID 28877994]; SEPTIN7 (IntAct) [PMID 28877994]; SERPINH1 (IntAct) [PMID 28877994]; SET (IntAct) [PMID 28877994]; SETD1A (IntAct) [PMID 28877994]; SF1 (IntAct) [PMID 28877994]; SFPQ (IntAct) [PMID 28877994]; SGF29 (IntAct) [PMID 28877994]; SGTA (IntAct) [PMID 28877994]; SH3GL1 (IntAct) [PMID 28877994]; SH3KBP1 (IntAct) [PMID 28877994]; SHKBP1 (IntAct) [PMID 28877994]; SIPA1L3 (IntAct) [PMID 28877994]; SLBP (IntAct) [PMID 28877994]; SMN1 (IntAct) [PMID 28877994]; SMN2 (IntAct) [PMID 28877994]; SMTN (IntAct) [PMID 28877994]; SNRNP70 (IntAct) [PMID 28877994]; SNW1 (IntAct) [PMID 28877994]; SNX9 (IntAct) [PMID 28877994]; SORBS1 (IntAct) [PMID 28877994]; SORBS2 (IntAct) [PMID 28877994]; SPINT1 (IntAct) [PMID 28877994].
CNTN4 interacts with SPTAN1 (IntAct) [PMID 28877994]; SPTBN1 (IntAct) [PMID 28877994]; SQSTM1 (IntAct) [PMID 28877994]; SRC (IntAct) [PMID 28877994]; SRRM2 (IntAct) [PMID 28877994]; SRRT (IntAct) [PMID 28877994]; SSR1 (IntAct) [PMID 28877994]; STOML2 (IntAct) [PMID 28877994]; STON2 (IntAct) [PMID 28877994].